Organism: Mus musculus
Source: Alliance of Genome Resources curated wild-type expression
Aspect: anatomical structure

Genes expressed here (10):
- Acta2 (actin alpha 2, smooth muscle, aorta): (TS28, immunohistochemistry) PMID:26721931
- Cd34 (CD34 antigen): (TS28, immunohistochemistry) PMID:11747076
- Ceacam1 (CEA cell adhesion molecule 1): (TS28, immunohistochemistry) PMID:8896983
- Emcn (endomucin): (TS28, immunohistochemistry) PMID:11747076
- Ets1 (Ets proto-oncogene 1, transcription factor): (TS28, RNA in situ) PMID:8179996
- Gata2 (GATA binding protein 2): (TS28, knock-in reporter) PMID:16461905
- Hspg2 (perlecan (heparan sulfate proteoglycan 2)): (TS28, immunohistochemistry) PMID:9337134; (TS28, immunohistochemistry) PMID:10352025
- Ly6a (lymphocyte antigen 6 family member A): (TS28, RNA in situ) PMID:11139227; (TS28, immunohistochemistry) PMID:11139227
- Procr (protein C receptor, endothelial): (TS28, immunohistochemistry) PMID:12195698
- Thbd (thrombomodulin): (TS28, immunohistochemistry) PMID:28306049

Structure: vasculature of uterus
Identifier: EMAPA:30811
Parent terms: part of uterus
